# BHLHE22 (basic helix-loop-helix family member e22)

Organism: Homo sapiens
Source: ChEA3 tissue library, urinary
Content: genes co-expressed with the factor in samples of this tissue

Co-expressed genes (300):
TXLNB, NMD3P1, RP11-379K17.2, FAM216B, XTBD1P1, PKP4P1, RP11-8J9.5, GAPDHP41, SEPTIN7P8, AC009263.2, RP1-144F13.4, RP5-837J1.1, FLT1P1, RP11-96C23.12, RP11-514O12.4, MSNP1, RP11-471J7.1, RP11-529G21.3, RP11-37J13.1, POTEKP, ACTR3P3, AC092638.2, RP11-123M21.2, RP11-699A7.1, AC079150.2,
RPLP1P11, AC079112.1, PTMAP2, CALM2P2, PTMAP8, ANP32BP3, RP11-492I2.1, LST1, RP11-747H12.4, OR7A17, RP11-23F23.3, RPL7P35, RP11-12A20.7, RP1-130L23.1, RP11-392C20.1, HNRNPA1P46, RP11-77P16.1, TREML2, EEF1GP3, RAP1AP, PLA2G7, COX6CP10, RPL35P8, UBE2HP1, RNF5P1,
H4C12, TUBB8P9, PGAM1P2, KMT5AP1, DRC5, CD40LG, RPS20P35, CTA-714B7.4, NF1P12, CCN5, PRR13P4, HMGB1P12, CTB-95D12.1, AC005795.1, GS1-590J6.2, ST13P18, RP3-406A7.3, ACTG1P17, RP11-478H16.1, HLA-F, RP11-368M16.6, HNRNPH1P3, PLEKHA3P1, THAP12P9, RP11-386M24.4,
RP11-411B10.5, RP3-432I18.1, AP000568.2, RBM8B, HS6ST1P1, ACTG1P21, RP11-124D2.7, RP11-157J24.1, TNFRSF13B, RP13-75G22.1, RP3-393P12.1, GLDCP1, AC092573.2, KB-1205A7.1, AC005077.7, RP11-161H23.10, AC099535.4, USP9YP21, RP11-185N2.1, AC068137.13, AC083862.6, RP1-146I3.1, CBX3P4, ATP4A, PAX4,
CALM2P3, NDUFB9P2, KB-1683C8.1, HNRNPA1P18, AL138479.3, RPS4XP3, ACTBP11, AC111200.7, YWHAEP5, PRPF38AP1, RP11-396C23.3, RPL35P5, RP11-438L7.3, TTC4P1, ANP32BP1, NUCKS1P1, RP1-182O16.1, EIF4A1P6, AC012066.1, SLC25A5P8, AC017079.3, COX5BP1, RP11-305L7.5, WASF4P, POTEJ,
SRRM4, RP11-347H15.2, ALDOAP2, RP11-295H24.3, CCNQP2, DAZAP2P1, LGMNP1, SDC4P, RP11-20L24.1, VEZF1P1, VTI1BP1, RP11-481K9.4, RP11-638O6.1, HNRNPA1P43, R3HDM2P2, ARL2BPP2, AKAP17BP, RP11-350E12.5, AC079305.5, COX6CP16, RPS23P7, CHCHD3P3, RP6-218J18.2, RP11-229A12.2, VTA1P2,
AC104076.2, AC079248.1, AC009413.2, RP11-434I12.5, HNRNPKP1, RP11-164H5.1, RP11-467L13.4, B3GNT2P1, DNAJB1P1, STK24P1, AC010095.6, RP11-572M11.2, CTD-2313D3.1, RPS17P2, SEPTIN7P7, CYCSP29, RP11-166J22.1, RP11-829H16.2, EIF5P1, KASH5, HMGB3P31, RP11-129H15.4, RPL36AP6, PPP2R2DP1, RP11-204K16.1,
RP11-636N17.1, RP11-126D17.1, NPM1P49, RP11-480I12.2, VPS35P1, AC010492.2, HSPD1P1, TECRP2, PROS2P, RP6-29D12.3, MTRNR2L13, RP11-672L10.5, NF1P3, PFN1P10, RP4-775C13.1, HNRNPA3P2, SRPK2P1, RP11-538P18.1, RPL17P20, RP11-32B5.1, RP11-119H12.1, RPL10P1, RP11-343B5.1, RP11-722G7.1, PTMAP1,
RPL7P5, CTB-85P21.1, TUBB8P6, SCDP1, AC108039.1, RAP1BP1, RP11-471G13.2, UBBP4, AC009502.1, RP4-764D2.1, RP11-446E9.1, RPL19P14, RP4-803A2.1, RPS4XP10, RP11-51O6.1, AC013470.6, RPL17P51, RANP4, PGK1P2, ATP5F1BP1, GRK6P1, RPS4XP17, CTC-512J14.7, CTD-2347I17.1, RP11-147K6.2,
AC079753.5, NPM1P43, SH3GL1P2, ALDOAP1, CD180, RP11-57K17.1, CTD-2200P10.1, ELL2P1, BRWD1P2, RPL7AP66, RP11-956A19.1, RPL7AP38, COP1P1, RPS8P3, NUCLEOLINP2, ATP5F1AP7, RP11-524L6.2, RP11-286H14.4, RP11-313E4.1, KLHL32, GPS2P1, DPH3P1, RPL34P33, UBBP3, RP11-804H8.5,
HNRNPH1P2, TUBB8, RP11-536C10.11, RPL18P13, RP4-791C19.1, RPS4XP21, RP11-641A6.5, PDIA3P1, BTF3L4P3, RPL5P29, RP3-510O8.3, RP11-1217F2.1, CTC-308K20.4, CHRNA2, AC114755.4, SUCLA2P3, H3-5, ACTBL2, UBBP1, RP11-567G24.1, SERBP1P6, RP11-490K7.1, RP11-553L6.3, HSP90AB7P, CYLC2,
RP11-30M20.1, PNKDP1, LA16C-60G3.7, PHOX2A, CCT5P1, DHX9P1, RP1-136J15.5, RPL24P4, HNRNPA3P4, RP11-1109M24.14, RP11-641C17.1, RP11-329A14.2, RPL30P14, RNF103-CHMP3, RP11-430C1.2, HNRNPA3P1, TRIM34, RPS16P9, RP11-215P8.1, EEF1B2P3, RP5-972B16.2, RP11-542E6.3, IMMTP1, EEF1A1P27, RPL4P3
